# adult antennal lobe projection neuron VP5+VP2 l2PN

Organism: Drosophila melanogaster
Source: FlyBase phenotype annotations (phenotypic class, or the anatomical structure affected)

Adult unilateral antennal lobe projection neuron whose dendrites mainly innervate the antennal lobe glomeruli VP5 and VP2 (Marin et al., 2020). It fasciculates with the transverse antennal lobe t10ALT tract and innervates the posterior slope and posterior lateral protocerebrum, in some cases reaching the lateral horn (Frank et al., 2015; Liu et al., 2015; Marin et al., 2020). This neuron responds to heating (Frank et al., 2015; Liu et al., 2015). There are one or two of these cells per hemisphere and they are part of the ALl1 (BAlc) ventral hemilineage (Bates et al., 2020; Marin et al., 2020).

Genes whose perturbation gives this phenotype (1):
- Gr28b (Gustatory receptor 28b): Gr28b<MB03888> PMID:25739502; Gr28b<MB03888> (drug conditional) PMID:25739502

Identifier: FBbt:00111340
Synonyms: VP5+VP2 l2PN; VP5+VP2_l2PN; warm-PN
Parent terms: is a adult thermosensory projection neuron; is a adult oligoglomerular antennal lobe projection neuron; is a adult multiglomerular antennal lobe projection neuron l2PN; is a unilateral antennal lobe projection neuron; is a transverse antennal lobe tract projection neuron
